Set: Urinary Bladder Diseases
Species: Homo sapiens
Database: Enrichr library DisGeNET
Set type: genes associated with a disease
Resource: https://www.disgenet.org

Genes (13):
- CHRM3 (cholinergic receptor muscarinic 3)
- CXCL8 (C-X-C motif chemokine ligand 8)
- FGF2 (fibroblast growth factor 2)
- GSTP1 (glutathione S-transferase pi 1)
- INS (insulin)
- LRIG2 (leucine rich repeats and immunoglobulin like domains 2)
- MT3 (metallothionein 3)
- PTGER3 (prostaglandin E receptor 3)
- RASSF1 (Ras association domain family member 1)
- SLC18A3 (solute carrier family 18 member A3)
- TIMP3 (TIMP metallopeptidase inhibitor 3)
- TRPV1 (transient receptor potential cation channel subfamily V member 1)
- VIP (vasoactive intestinal peptide)
